Organism: Arabidopsis thaliana
Source: Gene Ontology annotations
Aspect: biological process
Evidence codes: IBA biological aspect of ancestor; IEA electronic annotation

Genes annotated directly: involved in, IEA (20):
AT1G08890 AT1G08900 AT1G19450 AT1G54730 AT2G44280 AT2G48020 AT3G05150 AT3G05160 AT3G05165 AT3G05400 AT3G20460 AT3G60070 AT4G04750 AT4G04760 AT5G18840 ERD6 ERDL6 ESL1 SFP1 SFP2

Genes annotated directly: involved in, IBA (18):
- SWEET9 (Nodulin MtN3 family protein)
- AtVEX1 (Nodulin MtN3 family protein)
- SWEET3 (Nodulin MtN3 family protein)
- SWEET7 (Nodulin MtN3 family protein)
- SWEET8 (Nodulin MtN3 family protein)
- SWEET10 (Nodulin MtN3 family protein)
- PGLCT (plastidic GLC translocator)
- SAG29 (senescence-associated gene 29)
- SWEET11 (Nodulin MtN3 family protein)
- SWEET4 (Nodulin MtN3 family protein)
- SWEET17 (Nodulin MtN3 family protein)
- SWEET14 (Nodulin MtN3 family protein)
- SWEET2 (Nodulin MtN3 family protein)
- SWEET1 (Nodulin MtN3 family protein)
- SWEET12 (bidirectional sugar transporter SWEET12-like protein)
- SWEET6 (Nodulin MtN3 family protein)
- SWEET13 (Nodulin MtN3 family protein)
- SWEET16 (Nodulin MtN3 family protein)

Further genes annotated to more specific terms (51):
- AT4G30260 (Integral membrane Yip1 family protein)
- PMT1 (polyol/monosaccharide transporter 1)
- ANTR2 (Major facilitator superfamily protein)
- SUT2 (sucrose transporter 2)
- STP11 (sugar transporter 11)
- AT1G05030 (Major facilitator superfamily protein)
- AT5G59250 (Major facilitator superfamily protein)
- PMT6 (Major facilitator superfamily protein)
- ANNAT2 (annexin 2)
- AT2G18480 (Major facilitator superfamily protein)
- NIP6;1 (NOD26-like intrinsic protein 6;1)
- STP4 (sugar transporter 4)
- AT2G20780 (Major facilitator superfamily protein)
- STP14 (sugar transporter 14)
- STP12 (sugar transporter protein 12)
- AT4G09810 (Nucleotide-sugar transporter family protein)
- SGB1 (Major facilitator superfamily protein)
- AT5G61520 (Major facilitator superfamily protein)
- AT3G57990 (uncharacterized protein)
- TMT1 (tonoplast monosaccharide transporter1)
- ABCG30 (pleiotropic drug resistance 2)
- SUC8 (sucrose-proton symporter 8)
- AT2G18840 (Integral membrane Yip1 family protein)
- AT1G67300 (Major facilitator superfamily protein)
- AT3G19940 (Major facilitator superfamily protein)
- PMT5 (polyol/monosaccharide transporter 5)
- PMT2 (polyol/monosaccharide transporter 2)
- AT5G26250 (Major facilitator superfamily protein)
- VGT1 (vacuolar glucose transporter 1)
- STP6 (sugar transporter 6)
- SUC9 (sucrose-proton symporter 9)
- MSS1 (Major facilitator superfamily protein)
- SUC1 (sucrose-proton symporter 1)
- AT1G34020 (Nucleotide-sugar transporter family protein)
- HPT1 (homogentisate phytyltransferase 1)
- SUC5 (Major facilitator superfamily protein)
- STP1 (sugar transporter 1)
- STP9 (sugar transporter 9)
- AT5G17010 (Major facilitator superfamily protein)
- ANNAT1 (annexin 1)
- STP7 (sugar transporter protein 7)
- RCP1 (root cap 1 (RCP1))
- STP2 (sugar transporter 2)
- SUC2 (sucrose-proton symporter 2)
- AT1G34580 (Major facilitator superfamily protein)
- LrgB (uncharacterized protein)
- SUC6 (sucrose-proton symporter 6)
- VTE1 (tocopherol cyclase, chloroplast / vitamin E deficient 1 (VTE1) / sucrose export defective 1 (SXD1))
- AT5G17523 (maltose excess-like protein)
- SUC7 (sucrose-proton symporter 7)
- SUT4 (sucrose transporter 4)

GO term: carbohydrate transport
The directed movement of carbohydrate into, out of or within a cell, or between cells, by means of some agent such as a transporter or pore. Carbohydrates are a group of organic compounds based of the general formula Cx(H2O)y.
Identifier: GO:0008643
Parent terms: is a transport
Child terms with annotated genes: oligosaccharide transport (25); polysaccharide transport (3); carbohydrate export (2); carbohydrate transmembrane transport (71)
